Organism: Homo sapiens
Source: Harmonizome

RFFL (tumor necrosis factor receptor superfamily complex; A receptor complex that contains one or more members of the tumor necrosis factor (TNF) receptor superfamily. (Gene Ontology, GO_0002947))
CD44, CD74 (macrophage migration inhibitory factor receptor complex; A protein complex that binds macrophage migration inhibitory factor. Comprises CD74 and CD44 cell surface proteins. (Gene Ontology, GO_0035692))
LIG4, PRKDC, XRCC4, ATP23 (dna-dependent protein kinase-dna ligase 4 complex; A large protein complex which is involved in the repair of DNA double-strand breaks and, in mammals, V(D)J recombination events. It consists of the DNA-dependent protein kinase catalytic subunit (DNA-PKcs), the DNA end-binding heterodimer Ku, the nuclear phosphoprotein XRCC4 or a homolog thereof, and DNA ligase IV. (Gene Ontology, GO_0005958))
RAB21, RAB5A (cytoplasmic side of early endosome membrane; The side (leaflet) of the early endosome membrane that faces the cytoplasm. (Gene Ontology, GO_0098559))
DNAJA1, PTPN1 (cytoplasmic side of endoplasmic reticulum membrane; The side (leaflet) of the plasma membrane that faces the cytoplasm. (Gene Ontology, GO_0098554))
PFKFB1 (6-phosphofructo-2-kinase/fructose-2,6-biphosphatase complex; A homodimeric, bifunctional enzyme complex which catalyzes the synthesis and degradation of fructose 2,6-bisphosphate, and is required for both glycolysis and gluconeogenesis. (Gene Ontology, GO_0043540))
LMAN1 (host cell perinuclear region of cytoplasm; The host cell cytoplasm situated near, or occurring around, the host nucleus. (Gene Ontology, GO_0044220))
CNOT12, SIRT6 (nuclear telomeric heterochromatin; Heterochromatic regions of the chromosome found at the telomeres of a chromosome in the nucleus. (Gene Ontology, GO_0005724))
GRM4 (presynaptic active zone membrane; The membrane portion of the presynaptic active zone; it is the site where docking and fusion of synaptic vesicles occurs for the release of neurotransmitters. (Gene Ontology, GO_0048787))
SERPINA5 (protein c inhibitor-tmprss7 complex; A heterodimeric protein complex that contains protein C inhibitor (SERPINA5) and transmembrane protease serine 7 (TMPRSS7); formation of the complex inhibits the serine protease activity of transmembrane protease serine 7. (Gene Ontology, GO_0036024))
NOC4L, NOP14 (noc4p-nop14p complex; A heterodimer associated with precursors of the eukaryotic small ribosomal subunit, including the 90S preribosome; involved in small subunit biogenesis. (Gene Ontology, GO_0030692))
P4HA1, P4HA2, P4HB (procollagen-proline 4-dioxygenase complex; A protein complex that catalyzes the formation of procollagen trans-4-hydroxy-L-proline and succinate from procollagen L-proline and 2-oxoglutarate, requiring Fe2+ and ascorbate. Contains two alpha subunits that contribute to most parts of the catalytic sites, and two beta subunits that are identical to protein-disulfide isomerase. (Gene Ontology, GO_0016222))
RAD51B, RAD51C, RAD51D, XRCC2 (rad51b-rad51c-rad51d-xrcc2 complex; A DNA recombinase mediator complex that contains the Rad51 paralogs RAD51B, RAD51C, RAD51D, and XRCC2, or orthologs thereof. (Gene Ontology, GO_0033063))
SND1, SYBU (dense body; An electron dense body which may contain granules. (Gene Ontology, GO_0097433))
SERPINA5 (protein c inhibitor-plat complex; A heterodimeric protein complex that contains protein C inhibitor (SERPINA5) and tissue-type plasminogen activator (PLAT); formation of the complex inhibits the serine protease activity of tissue-type plasminogen activator. (Gene Ontology, GO_0036026))
PSME1, PSME2, PSME3 (proteasome activator complex; A multisubunit complex that activates the hydrolysis of small nonubiquitinated peptides by binding to the proteasome core complex. (Gene Ontology, GO_0008537))
CCNK, CDK12 (cyclin k-cdk12 complex; A protein complex consisting of cyclin Kand cyclin-dependent kinase 12 (CDK12). Cyclins are characterized by periodicity in protein abundance throughout the cell cycle. Cyclin-dependent kinases represent a family of serine/threonine protein kinases that become active upon binding to a cyclin regulatory partner. (Gene Ontology, GO_0002944))
PI4K2A (other organism membrane; A membrane of a secondary organism with which the first organism is interacting. (Gene Ontology, GO_0044279))
PI4K2A (other organism cell membrane; The cell membrane of a secondary organism with which the first organism is interacting. (Gene Ontology, GO_0044218))
COL13A1 (transmembrane collagen trimer; Any collagen trimer that passes through a lipid bilayer membrane. (Gene Ontology, GO_0030936))
INHA, INHBA (inhibin a complex; Heterodimeric hormone composed of an inhibin alpha subunit complexed with an inhibin beta-A subunit. (Gene Ontology, GO_0043512))
RAB21, RAB5A, RBSN (cytoplasmic side of endosome membrane; The side (leaflet) of the endosome membrane that faces the cytoplasm. (Gene Ontology, GO_0010009))
ELP2, ELP3, ELP4, ELP5, ELP6, ELP1 (elongator holoenzyme complex; A heterohexameric protein complex that is involved in modification of wobble nucleosides in tRNA, and exerts direct effects on transcriptional elongation and exocytosis. The complex can associate physically with hyperphosphorylated RNA polymerase II; it contains two discrete heterotrimeric subcomplexes. (Gene Ontology, GO_0033588))
LRRK2 (cytoplasmic side of mitochondrial outer membrane; The external (cytoplasmic) face of the mitochondrial outer membrane. (Gene Ontology, GO_0032473))
ITGAV (alphav-beta3 integrin-igf-1-igf1r complex; A protein complex that consists of an alphav-beta3 integrin complex bound to insulin-like growth factor-1 (IGF-1) and type I insulin-like growth factor receptor (IGF1R). IGF1R is a heterotetramer that consists of two alpha-subunits and two beta-subunits. (Gene Ontology, GO_0035867))
SERPINA5 (protein c inhibitor-plau complex; A heterodimeric protein complex that contains protein C inhibitor (SERPINA5) and urokinase-type plasminogen activator (PLAU); formation of the complex inhibits the serine protease activity of urokinase-type plasminogen activator. (Gene Ontology, GO_0036027))
ABCC4, CD63, ITPR1, LAMP2, SELP (platelet dense granule membrane; The lipid bilayer surrounding the platelet dense granule. (Gene Ontology, GO_0031088))
ADGRG1 (glial limiting end-foot; Terminal process of astrocyte that extends to the surface of the central nervous system. Together, glial limiting end-feet form the glial limiting membrane or glia limitans. (Gene Ontology, GO_0097451))
SDHA, SDHB, SDHC, SDHD (mitochondrial respiratory chain complex ii; A protein complex located in the mitochondrial inner membrane that forms part of the mitochondrial respiratory chain. Contains the four polypeptide subunits of succinate dehydrogenase, flavin-adenine dinucleotide and iron-sulfur. Catalyzes the oxidation of succinate by ubiquinone. Connects the TCA cycle with the respiratory chain. (Gene Ontology, GO_0005749))
CDK5, CDK5R1, CDK5R2 (cyclin-dependent protein kinase 5 holoenzyme complex; A protein complex that activates cyclin-dependent kinase 5; composed of regulatory and catalytic subunits. (Gene Ontology, GO_0016533))

Collection: GO Cellular Component Annotations 2015
